Gene list: Metabotropic glutamate receptor group I pathway
Species: Homo sapiens
Database: Harmonizome dataset PANTHER Pathways
Link: http://www.pantherdb.org/pathway/pathDetail.do?clsAccession=P00041
Set type: pathway
Association: protein-pathway associations from curated pathways
Measurement: association by literature curation

Genes (23):
GNA11, GNA15, GNAQ, GRIK1, GRIK5, GRIN1, GRIN2A, GRIN2B, GRIN2C, GRIN2D, GRIN3A, GRM1, GRM5, HOMER1, ITPR1, PLCB4, PRKACA, PRKACB, PRKACG, PRKAR1A, PRKAR1B, PRKCB, PRKX
